Organism: Homo sapiens
Source: Harmonizome dataset NURSA Protein Complexes
Set type: protein complex
Association: protein-protein complex associations by identification of protein in complex recovered using IP-MS
Measurement: protein complex by immuno-precipitation followed by mass spectrometry

Genes (326):
ABCA13, ACTA1, ACTB, ACTC1, ACTG1, ACTG2, ACTL6A, ADNP, AHNAK, ANLN, ANP32B, ANP32E, ANXA2, API5, ARID2, BAG6, BLM, CALR, CAND1, CAPZA1, CAPZA2, CAPZB, CCAR2, CCNH, CCT2,
CCT4, CCT5, CCT7, CCT8, CDC5L, CDK7, CDK9, CETN2, CHEK1, CHTF18, CKAP5, CLASP1, CLASP2, CNOT1, CNOT11, CNOT9, COIL, COPA, COPZ1, CSNK2A1, CTNND1, CTTN, DBT, DCD, DCP1A,
DDX17, DDX19A, DDX21, DDX39A, DDX3Y, DDX46, DDX5, DIAPH1, DLAT, DLD, DLST, DNM1L, DNM2, DSP, ECT2, EDC3, EDC4, EEF1A1, EEF1A2, EEF1G, EHBP1L1, EIF2S1, EIF4A1, EIF4A2, EIF4A3,
EIF4G1, ELF2, ELOC, EML2, EML4, EPB41L2, ERCC2, ERCC3, EWSR1, EXOC4, EXOSC4, FEN1, FHL3, FIP1L1, FKBP15, FMNL1, FUBP1, GABPA, GABPB1, GAPDH, GATAD2A, GATAD2B, GIGYF2, GPI, GTF2H1,
GTF2H2, GTF2H2C, GTF2H2C_2, GTF2H3, GTF2H4, GTF2I, GTSE1, H1-10, H1-2, H1-6, H2AC7, H2BC10, HCFC1, HDAC1, HDLBP, HELLS, HLTF, HNRNPA1, HNRNPF, HNRNPK, HNRNPLL, HNRNPM, HNRNPU, HRNR, HSF1,
HSP90AA1, HSP90AB1, HSPA1A, HSPA1B, HSPA1L, HSPA2, HSPA4, HSPA5, HSPA6, HSPA8, HSPB1, HSPD1, IMPDH2, IQGAP1, KDM2A, KHDRBS1, KIF22, KIF23, KIF2C, KIFC1, KNDC1, KNSTRN, KPNA2, LAS1L, LDHA,
LIG3, LIN54, LMNA, LRRC40, LZTS3, MAD1L1, MAGED2, MATR3, MDC1, MDM4, MKI67, MNAT1, MORN3, MSH2, MSH6, MTA2, MTUS1, NACC1, NAP1L4, NAT10, NBN, NCAPD3, NDRG1, NELFB, NFATC2IP,
NFRKB, NLRP11, NOLC1, NONO, NPM1, NRBP1, NUCLEOLIN, NUDT5, NUMA1, NUP153, NUP93, OGDH, OGDHL, PARP1, PAXIP1, PBRM1, PCBP1, PCBP2, PCMT1, PDCD10, PDCD6IP, PDHX, PDS5A, PELP1, PGAP1,
PHF8, PHGDH, PIAS2, PIAS4, PNO1, POLDIP3, POLR1A, POLR1E, POLR2E, PRDX4, PRKDC, PRPF31, PSME3, PTBP1, PUF60, RACGAP1, RAD23A, RAD23B, RAD50, RANGAP1, RAVER1, RBM39, RFC1, RFC2, RFC3,
RFC4, RFC5, RFX5, RIF1, RPA1, RPA2, RPL13, RPL13A, RPL17, RPL21, RPL7A, RPL8, RPLP0, RPLP2, RPRD2, RPS14, RPS27A, RPS3, RPS3A, RPS8, RUVBL1, RUVBL2, SCAF11, SCAF4, SCYL2,
SEPTIN9, SET, SETMAR, SF3B3, SFPQ, SHROOM3, SLTM, SMARCA4, SMARCA5, SMARCC2, SMARCE1, SMC1A, SMC2, SMC4, SNRNP200, SPAG5, SRPK1, SSRP1, SUPT16H, SYMPK, TARDBP, TCOF1, TKT, TMPO, TOP2A,
TOP2B, TOP3A, TPI1, TPX2, TRAFD1, TRIM21, TRIM28, TRIP11, TRIP13, TSC22D4, TTF2, TTK, TUBA1B, TUBA1C, TUBA3E, TUBB, TUBB2A, TUBB4B, TUBB6, TUBB7P, U2AF1, U2AF2, UBA5, UBA52, UBAP2L,
UBC, UBL4A, UBQLN1, UBTF, UCHL5, WAPL, WASHC1, WASHC2A, WASHC3, WASHC4, WASHC5, WRNIP1, XPC, XPO1, XRCC1, XRCC4, XRCC5, XRCC6, YWHAE, YWHAG, YWHAQ, YWHAZ, YY1, ZBTB11, ZBTB21,
ZC3HC1

Set: BL4793 (XPC)
